PMC6547541-13059 2019 1713 MOESM2 ESM.xlsx-PageRank DN-Unnamed 65
Homo sapiens, Enrichr library Rummagene signatures

Study: PMC6547541
Set type: gene sets mined from supplementary tables of open-access papers
Resource: https://rummagene.com/

Labelled down (54):
BUD23, HIRA, ILK, KDM5C, LANCL2, MNDA, NCOA2, NFKB2, NPAS2, NR2F2, NR5A2, OTX1, PCK1, PDPK1, PDPK2P, POLR2H, POU2AF1, POU6F2, PRDM16, PRKDC, PSMB10, PTK2B, PTPA, PYHIN1, RAF1,
RALY, RBPJ, RGS2, RNF41, RTF1, SAMHD1, SATB1, SCYL1, SLC9A1, SMAD1, SMAD6, SMARCB1, SMARCD1, SRPK1, STAT1, SUB1, TAF11, TARS2, TGIF2, TNFRSF1B, TOP1, TRADD, TRIM11, TRIM8, TSKU,
UBAP2, USP16, VTN, ZBTB16
